Transcription factor: ZNF836 (zinc finger protein 836)
Species: Homo sapiens
Database: ChEA3 tissue library, lymphatic
Content: genes co-expressed with the factor in samples of this tissue

Co-expressed genes (300):
ZNF880, ESCO1, ATRX, ZNF33A, TCEANC2, KRABD5, THUMPD1, METTL14, ZNF671, TRANK1, ZNF253, TRIM34, CNTRL, NRDE2, ZNF766, GPATCH11, ZNF526, ZNF737, SDHAP3, SETD4, CTD-2245F17.3, ZNF678, MED1, TSSK4, ZNF257,
TRIM22, ETAA1, TTF1, ZNF510, CENPC, SP4, ZNF211, KDM4C, SLC67A2, ZSCAN29, PGBD2, SP140, TRPM7, ZFP62, ZKSCAN4, GVINP1, ZNF573, R3HCC1L, ARID4B, ATF7IP, CTD-2561J22.2, ZNF227, PHIP, TUT4, ZNF708,
ZNF615, EEF1B2P1, RFX3, ZNF418, ZNF616, WDR48, ZCCHC4, KMT5B, GPALPP1, POLR2B, CMTR2, ZCCHC8, ZNF549, ZNF790, ZNF441, ATP2B1, STRBP, ZNF726, ZSCAN30, LRRC37A2, HDAC9, SAMD9, RP11-471L13.3, ZNF100, ZNF621,
DNAJC16, CYSLTR1, SAXO6, TNFRSF10A, CTB-133G6.1, ZNF226, EPC2, AGBL2, PLCL2, NCOA3, ZNF234, ZNF568, PPP4R3B, ZNF432, ZFP14, TRMT10B, RP11-1070B7.3, DHFR2, SMARCE1, ZNF852, ARL17B, SCAF11, ABHD18, ZNF184, ZBTB1,
MED9, GNL3L, PARP15, STEEP1, MAP3K1, HRK, ARID4A, ZNF268, ZNF776, ZNF285, LRRC37A4P, ZNF426, RRP15, DRC5, BOD1L1, LNPEP, RABL2A, RP11-318A15.7, CHD7, KRR1, SP140L, BCLAF1, ZNF493, ERICH1, MTMR4,
TPM3P9, SP100, LPAR5, MED28, ANKRD12, APPL1, GVQW1, KDM5A, ZNF646, TNR, RP11-876N24.1, ZNF397, CTD-2192J16.20, SEPTIN7P3, PPHLN1, UPRT, CARF, ATG12, ZNF528, MTND1P9, ZNF101, MPHOSPH8, STAG1, EMB, RESF1,
STAG3L2, RIC3, ZNF107, TBC1D32, BANK1, RCSD1, FAM3C2P, ZSCAN12, PAX5, GON4L, ZSCAN9, INPP5D, METTL16, DNMT3A, DCLRE1C, BPTF, MORC3, CHMP7, ZNF136, FOXJ3, ORC4, CTC-281F24.3, MS4A1, TBC1D8B, ZNF566,
TMEM182, NBPF13P, ZNF84, TNFAIP8, POLR2J4, ACTR8, DDX6, HNRNPA1P67, ZNF548, SPG11, RPL7P16, FAM133B, TRIM60P18, NPIPB9, NUDT13, ZNF619, AC141586.5, ZNF224, ZNF860, TRIM38, ZNF527, LTO1, SOX11, CCR6, STX7,
VPS41, CTD-2132N18.3, HIF1AN, GMEB1, ZNF594, FTO, RTTN, TSC1, FCMR, FAM13B, LAX1, RNF34, ZNF431, CCDC191, AFF3, PNRC2, TTC34, RHBDD1, CICP27, S100PBP, FAABTP, ZNF623, SP110, RALGPS2, TLR7,
ZNF644, CRLF3, PLEKHA8P1, ZNF181, SNX29P1, TLR6, CARNS1, VCPIP1, SMC5, TMED8, MFSD8, PPM1K, TRMT13, GS1-124K5.2, INO80D, ZNF236, QRSL1, WDR33, SLC38A1, ZNF37BP, FAM177B, TASL, ZNF12, RYKP1, CCNT2,
NTAN1P2, IKZF3, ZNF660, WDR20, YES1P1, ZNF248, PPIL4, AC109486.1, SLC5A10, PRPF38A, ZNF791, ST7L, BAG4, NDUFAF7, ZFP3, XXBAC-BPG246D15.9, ARL4AP2, LPIN1, PHF14, ZKSCAN1, ZNF443, DCAF17, TRAF5, ZNF225, XIAP,
ITSN2, RAB3IP, RP11-347C12.1, NEMF, DAP3P2, ITPR1, EIF1P3, RBM41, HNRNPA1L3, TLR10, RPL7P9, EXOC8, RETREG3, UPF2, SLC4A5, ZNF382, CD37, ZNF317, AC007256.5, ERMN, C1GALT1, SPDYE16, MIS18BP1, ZNF599, RP11-305B6.1
